increased frequency of spontaneous reversal initiation
Caenorhabditis elegans, WormBase phenotype annotations

Animals exhibit an increase in the rate at which spontaneous backward locomotion is initiated compared to control.

Identifier: WBPhenotype:0002549
Parent terms: is a spontaneous reversal rate variant

Genes whose perturbation gives this phenotype (5):
- unc-9 (Innexin;Innexin unc-9): (allele) WBPaper00040432
- adsl-1 (Adenylosuccinate lyase): (allele) WBPaper00065916
- rig-3 (Neuronal immunoglobulin domain-containing protein rig-3): (allele) WBPaper00058974
- unc-7 (Innexin;Innexin unc-7): (allele) WBPaper00040432
- goa-1 (Guanine nucleotide-binding protein G(o) subunit alpha): (allele) WBPaper00062031
